Organism: Homo sapiens
Source: Harmonizome dataset GeneRIF Biological Term Annotations
Set type: biological term
Association: gene-biological term associations from literature-supported statements describing functions of genes
Measurement: association by literature curation

Genes (8):
AKT1, IL11, JAK1, MMP13, NF2, NFKB1, PIK3CA, STAT3

Gene list: sch
